Relations of Homo sapiens PGAP3 in MSigDB transcription factor motif sets, through Pathway Commons

PGAP3 has its expression controlled by POU1F1.